# WD40-repeat domain binding

Organism: Mus musculus
Source: Gene Ontology annotations
Aspect: molecular function
Evidence codes: IDA direct assay; IEA electronic annotation; ISO sequence orthology; ISS sequence or structural similarity

Binding to a WD40 repeat domain of a protein. The WD40 repeat is a short structural motif of approximately 40 amino acids, often terminating in a tryptophan-aspartic acid (W-D) dipeptide. Several of these repeats are combined to form a type of protein domain called the WD domain.

Genes annotated directly (4):
- Cdc5l (cell division cycle 5-like): enables, ISS; ISO
- Ddb1 (damage specific DNA binding protein 1): enables, IEA; ISO
- Map1s (microtubule-associated protein 1S): enables, IEA; ISO (has input Wdr47) PMID:22523538
- Myb (Myb proto-oncogene, transcription factor): enables, IDA PMID:16162816

Genes annotated directly: enables, ISO (4):
- Cct6a (chaperonin containing TCP1 subunit 6A)
- Cdc5lrt8 (cell division cycle 5 like, retrotransposed 8)
- Cdc5lrt9 (cell division cycle 5 like, retrotransposed 9)
- Usp47 (ubiquitin specific peptidase 47)

Identifier: GO:0071987
Synonyms: beta-transducin repeat domain binding; WD domain binding
Parent terms: is a protein domain specific binding
